# positive regulation of tissue remodeling

Organism: Homo sapiens
Source: Harmonizome dataset GO Biological Process Annotations
Set type: biological process
Association: gene-biological process associations from curated gene annotations
Measurement: association by literature curation

Any process that activates or increases the frequency, rate, or extent of tissue remodeling. (Gene Ontology, GO_0034105)

Genes (25):
- IL23A (interleukin 23 subunit alpha)
- TMBIM1 (transmembrane BAX inhibitor motif containing 1)
- BAX (BCL2 associated X, apoptosis regulator)
- IL18 (interleukin 18)
- PPARGC1B (PPARG coactivator 1 beta)
- SPP1 (secreted phosphoprotein 1)
- B4GALT1 (beta-1,4-galactosyltransferase 1)
- SYK (spleen associated tyrosine kinase)
- IL15 (interleukin 15)
- VDR (vitamin D receptor)
- TNFSF11 (TNF superfamily member 11)
- ADAM8 (ADAM metallopeptidase domain 8)
- LTBP3 (latent transforming growth factor beta binding protein 3)
- IL2 (interleukin 2)
- LRP6 (LDL receptor related protein 6)
- MC4R (melanocortin 4 receptor)
- ATP6AP1 (ATPase H+ transporting accessory protein 1)
- DCSTAMP (dendrocyte expressed seven transmembrane protein)
- HRG (histidine rich glycoprotein)
- IL21 (interleukin 21)
- CA2 (carbonic anhydrase 2)
- IL12B (interleukin 12B)
- TMEM64 (transmembrane protein 64)
- FSHB (follicle stimulating hormone subunit beta)
- TFRC (transferrin receptor)

Link: http://amigo.geneontology.org/amigo/term/GO:0034105
